SP in posterior parahippocampal cortex
Homo sapiens, Harmonizome dataset Allen Brain Atlas Prenatal Human Brain Tissue Gene Expression Profiles

Set type: tissue
Association: gene-tissue associations by differential expression of gene across tissues
Measurement: gene expression by microarray

High expression (690):
CES3 LOC100289350 DLC1 ULK3 FAM110B GAGE12J MARCHF4 MICAL2 SLIT1 GAGE6 BRINP3 FRMPD3 SLC31A2 ABCA8 ZNF274 GARNL3 ZNF345 LOC171391 LINC00921 CPLX3 LIPN ENTPD5 TNIP1 ASPHD2 PARVB
NGFR ALDH3B1 C8A EDN2 NUDT9P1 TSPAN18 LINC00615 LINC00313 MYO1E SNORA70 USP20 DPP4 EGFEM1P FA2H INHA GRIA3 ERVW-1 KLRB1 DDX28 TLE4 CCN2 TARBP1 NFAM1 IL4R SIK1
DUOXA2 OSBPL3 TSKU MUCL1 STXBP3 NXPH3 RNF212 EPB41L4A CHRM5 JMY B3GNT9 CCNA1 ADGRB3 NR4A2 TRIM4 RADIL RAMP2-AS1 HSF2BP LMO3 OSBPL10 KCNG1 LOC200726 CACNG3 HSF4 CTAG2
PRINS TIGD1 AQP8 ZNF835 EFCAB6 GFOD2 ZNF202 GRHL2 PHC3 CYSLTR2 AQP9 NUMA1 SPATA19 VAV2 ARL17A PLAUR FCRL3 URGCP KALRN CES4A RXFP1 GLIS1 KIAA1217 PTCH2 IQCB1
ADAMTS19 PAX4 DUSP9 TPK1 POU6F2 YY1AP1 TDRD12 TNIK FZD7 FAM170A CALML6 PAPPA2 SLC16A8 WDR97 UBTFL1 FNIP1 OR8B3 WDR59 FHIP1B MST1 IZUMO1R PNMA8B TBCC FBXO47 CCL25
RGSL1 TRADD RYR1 CYP3A4 NPTX1 TP53I11 RPL23AP64 NIN WNT7B FKBP5 LINC00260 SCN8A PDE1A KRT23 BICRAL FLJ38576 VCF1 SEZ6 TAS2R20 P4HA3 NPVF DSCAML1 MESP1 TMPRSS13 ZNF746
TAOK2 MX2 USP30-AS1 AMZ1 ZNF765 HERC2 HEATR4 ATP2B2 SPTBN2 HCRTR2 OGFR HCG4 PCSK5 CDH2 NOTUM PER2 STAMBPL1 VEGFD SEMA6D VPS41 RAPGEF5 SEC24D OR4A16 METTL8 TARBP2
SLC67A2 XCL2 FAM157A ALX4 RYR3 SMCO3 GREM2 PRKCG LRRC61 NUAK1 APAF1 MST1P2 PRSS55 TSHZ3 PDE8B ALOX12P2 FER1L4 SND1-IT1 HS6ST2 EIF1AD SMG6 SOBP UBQLNL LSMEM2 HPS4
C4BPB CIDEA ABCC3 AGAP4 IRF2BPL SPATA31F3 STIMATE AQP2 LOC100128174 TRPM3 KCNMB4 MANSC4 LARGE1 MLKL ZNF557 FXYD6 CTAG1B HGFAC AREL1 IBA57 BAIAP2 SACK1B MS4A14 RPS6KL1 CAPN14
HDGF MDGA1 CELSR3 AGAP11 C19orf44 VPS37B CACNA1A XPNPEP3 CLCN1 GUCA2A IGHMBP2 ABCA2 GNG13 CABP7 KCNK1 GABRG3 PDE3B SAA4 LINC00588 FCAMR OR9G9 LOC202181 RPRD1B RALGAPA1 GGN
LINC01061 ZNF587 RNASE2 FAM81A PIWIL4 RUBCN XRCC6P5 TAS2R45 ADTRP AGAP9 RPTOR RFLNB TMEM184A NKAPL RPRML RNF150 TENM3 CYP26A1 OR10H4 LINC02908 CCDC196 SEMA6C ANKRD33B KCNK4 PTGS2
SSTR2 POLG2 LOC100287825 LINC02907 TAS2R14 FXYD2 GON4L LAMB2P1 ATP8A2 LAX1 RUSF1 PORCN ZFAT RGS21 KRTAP5-9 CD274 SPDYE1 LINC00304 CHRND RIMBP3 NXF2 ZNF239 NTSR1 MCTP1 CYP3A7
PTF1A PHYHIP LY6E SCP2D1-AS1 LOC100128364 OR8U1 TMPRSS11E NXF5 PIEZO2 SEL1L3 IQCF3 SNX12 LAT RIPPLY1 ZNF385D CEP83-DT MCM3AP-AS1 CRYM SSR4P1 ILF3-DT MAU2 JOSD2 HNRNPH2 LOC100133299 PHACTR3
CA1 PSMB11 ABHD6 CRYGA XCL1 PDE2A PP12613 CD101 REG3G MRGPRF OR2M1P ODF4 MAMDC4 EFCAB5 MARCHF11 LHFPL4 PGLYRP1 GPR32 MDGA2 SNHG17 LOC644794 CHPF2 SFMBT1 NDST2 ASIC2
SNX29P2 TFAP2E PKDCC KCTD14 ADAMTS6 SCAF1 SLC12A8 SLC35D4 LRRN2 PLA2G4D TCAM1P SLC28A3 RGS7 ARHGDIA B3GALT2 RASAL2 COQ8A KRTAP5-6 ZNF551 GAS2L2 CD1C COPS7B PKNOX1 EPHA8 HS3ST4
DCAF12L1 OCA2 MAL IDO2 SPOP ALDH1A2 MTF1 BGN SART3 LRRC19 FBXL17 CRNN TMEM178A RNF44 IGSF3 SELENOO ZNF14 TMEM108 MYCN ZP3 FPR2 FBF1 TEKT5 ABRA FAM186B
MAP4K1 RNF112 CSPG4P2Y NBEA YWHAH-AS1 MGLL CRYGD SERPINB2 SYNPO2L CCL15 TUBGCP6 VRK1 SYNGR2 TSPAN16 AXIN2 OR7G2 LOC100287525 OR7G3 SERTM1 ITGB3 RGMA XKR4 CFHR1 FAP CYP3A5
NKD2 CES5A LDAF1 FLJ33534 HCRTR1 GLMP ZNF594 SLC18A1 TYW1 GRM6 PDK2 C9orf163 TRIB2 THPO IL12RB2 NPR3 LIN52 PATE2 CHRNG GSG1L ASAP1 DIXDC1 PDZD2 RPS12 ADAMTSL4
RGCC GGT2P C21orf58 FAM181B CCDC87 SLED1 HERC2P2 CX3CL1 AQP4-AS1 H2AJ FIMP1 IQCC DIP2C HSPG2 S100A12 C12orf43 ZCCHC3 GALNT8 MMP16 CLDN4 KRT15 VWA2 CD3E OTUD3 HCG9
WWOX TRIM42 DYDC1 UNC5A THEM6 FAM234B RENBP FBXW7 STARD13 STXBP5L PSORS1C1 GPATCH11 PPP1R10 SPAM1 MMP1 TAAR6 CDKN2A-AS1 JMJD7-PLA2G4B MAB21L3 CABP1 PTHLH CEACAM16 LOC441228 CAV1 CSAD
LEFTY1 PRICKLE2 DNAJB13 ADA2 LINC01140 SYNPR PASK IGFBP3 SLC25A28 PIK3R2 THOC6 CTXN3 WNT2B ADAMTSL5 NSD1 SEC63 RRN3P3 PLA2G2D NPBWR2 MATN1-AS1 GOLGA8A TRMT61A ATXN7L2 GCSAM PER3
SPINT3 CAPN13 TREML2 ODAPH LRRTM2 TPRA1 ADORA1 ANHX CLEC4M L1CAM FIBCD1 ELAPOR1 KRTAP13-4 PPP3CA-DT B3GAT1 HIGD2B HHLA2 ACOT2 ADRA2A TMC7 KCNB2 KDSR PLCB2 EAF2 LOC100268168
ZKSCAN1 LINC00342 EVPL SYNPO2 NRDE2 MYBPHL RGP1 LOC100131785 TTC16 MPHOSPH8 MGC2889 CCIN LOC253842 SUN1 MOGS ZMIZ1 GEMIN7 FEZF2 ST3GAL1 KRT32 NANOGP1 IL10RB NSMAF STT3B CDK5R1
CLUHP3 GABRQ SEMA4D TBC1D32 GOLGA6C STAG3L1 CITED2 GRIP2 PDS5B MED15 MIEF2 SULF2 LOC100131315 LINC00999 C17orf107 HLA-DQA2 IRF2BP2 ZNF621 ADCY2 LOC100288315 GLB1L2 CBS LZTS1 HIGD1C KCNIP3
ZNF778 OR4D10 HMG20A ADAMTS3 CSN1S2AP PAGE2B NOC2L LRRC20 MGC15885 TEX10 ADI1 CASR SEC31B KCNJ3 SRP14P1 TBC1D9B AFMID MC3R ACAN ZNF211 ZSWIM8 GRIK3 AFDN-DT KLF3-AS1 LRP1B
KDM5C C2orf42 KCNK7 EREG RRN3P1 MPV17L LTN1 TMEM43 CLDN20 FOXE3 FAM106A NAXD TPRG1 CAV3 SLC41A3 OTC FBXL16 OPN1LW DEFB123 LINC00907 ANKRD18A ZBTB7C-AS2 GSTCD TPP2 MAGEB16
COG1 SLC25A42 NEIL1 ASTN2 ZBTB9 MIR1-1HG IL17RE TMEM25 DEFB124 SCML4 MAFF DTX2 BBS5 SERPINE3 ARHGAP44 SERPINB8 KCNN2 TEX11 APOB RFXAP CATSPERG SIM2 RTN4R MAN1B1 TTTY13
SMURF1 SLC35G1 ARFGEF2 UTP25 LINC00265 LRMDA CNPPD1 KRTAP5-4 ABCB9 BICDL2 IL5RA PRAC1 LOC100134173 ATOH7 FFAR4

Low expression (566):
TMEM230, ULK2, METTL21A, MKKS, OLFML2A, LDLRAD4, ZNF582, SQOR, GCSH, CNKSR3, RSPH3, CENPE, LINC00926, TRAF3IP2-AS1, VPS26C, MAGI3, MAP3K6, TMEM47, DR1, BBIP1, LOC646050, GFOD3P, SUMO3, POC1B, LOC646719,
FGF21, CAPZA1, PLCB3, UBE2F, NSMCE2, PTP4A2, LACTB, PEBP4, ACCS, ZNF69, STAG3L4, ST3GAL4, DPH3, TMEM107, HINT3, ATAD1, RABGEF1, CTNNBIP1, GFM1, HSPB2, GPR137C, RSU1, ANO10, EIF4E, GBE1,
TMEM218, RABGAP1L, HEATR5A, RHOQ, DOCK6, EPS8, DARS1, CFL2, ARHGAP12, DNASE1L1, SMYD2, COL1A1, TP53TG1, RPE65, SYPL1, CHEK1, IRAK4, PAFAH2, LOC653653, SGPL1, SEC23A, PANK2, HDHD2, CDA, MROH5,
SLCO1B7, KIFBP, NIP7, RFPL4A, STEEP1, KPNA4, SLC25A20, ZNF343, MICOS10, LEPROT, TFB1M, ALG11, TRPM6, APPL2, DHODH, C3orf38, RHOT1, RAP1A, MTIF2, RSAD2, RANGRF, CD59, SLC6A4, BORCS8, ARPC4,
ZBTB10, ALG14, SFT2D1, MAP2K6, ILK, FYB2, NEFH, CTSZ, LOC729973, TMTC3, PAPSS2, CINP, CDK14, NDUFA9, MAK, SLC31A1, KRT17P5, ARNT, FOXN3-AS1, GGACT, BCL6B, RHOQP3, ITGA1, MORN2, TWSG1,
C3orf52, OAT, TMX1, RAB4A, DNAJB11, MCTP2, TMEM167A, BTBD3, ALDH4A1, PWAR5, MARCHF8, OSBPL9, PCSK6, FZD10, TP63, CTPS2, SLC25A51, CKAP2, ACOT13, AGPAT5, CABCOCO1, NGLY1, ZC3H14, RHOXF1, CLCN2,
HDAC11, CENPO, LEPR, CPED1, SOCS4, PTPN13, ABCD2, GLRX5, PCCA, LOC442293, LPCAT3, MMGT1, GK, PGM5-AS1, ALDH2, SPX, SMIM15, ANXA5, ZNF394, LOC100131532, NAPSA, SFTA1P, RDX, CASP3, KRT10-AS1,
NCBP2, KRT7, DIABLO, TVP23C, SOX9-AS1, PTBP3, CROT, L3HYPDH, LOC100132062, CD58, SPATA31C1, JMJD6, MINDY4, CEBPG, ADAM9, RFX3, RAN, ITGB1, PHYH, ITGB8, HABP4, RORA, DNAJC21, NDUFS1, VEGFB,
CLPB, TSPAN3, PALM2AKAP2, ZNF684, CYP27A1, SRI, TCTN2, PPP2R5C, CEP170P1, CD19, STEAP1, SERP1, HMCN1, HSDL2, LRRC10B, IL17B, DMAC2, LOC441455, GGCT, SLC25A52, ENOSF1, PTPRO, TNFRSF19, AGTR1, RPS26,
IDH3A, MSRB3, BLVRB, CASP8, SLC26A2, VCP, LHX9, RASSF2, TRIM66, CYB561A3, CFAP299, APOO, COX4I1, PRKRA, LARP6, TSN, TESK2, ACAT2, PFN2, RCCD1, EXOG, RAB32, BMPR1B, PIR, CLEC2B,
CAPZB, FAM149B1, GPBP1L1, EIF2D, PCDHAC1, ZNF840P, LDLR, KPNA2, MRPL9, GPR4, TRPM2, LPP, COA5, MYH9, RAP2C, NAPEPLD, M1AP, PDZD8, PPP1R15B, IDE, EPHX2, GLUL, UMAD1, SFT2D2, PCYT1A,
ZNF404, ZCCHC9, GTF2A2, YES1, FPGT, RNF6, DNAAF4, PRKCD, ADAM28, PLAAT2, C1RL, KDM2A, PLEKHA4, GSTO1, LRRC23, SLC6A13, NUDT22, DDHD2, CFAP68, ABCD3, MRPL19, NOM1, TBXAS1, DDX19A, CTSO,
ELOVL6, SLC50A1, CHMP3, APOM, MTAP, TCAIM, RCOR1, KCNK17, ALG13, ARHGAP36, TXLNA, CAB39L, SDHCP2, C6orf62, ANGPTL4, PRDX5, ARHGAP29, TRAF5, DYNLT3, LSM14B, TXNRD2, ALDH5A1, SCGB1D1, ABI1, APBB2,
CFAP47, PDZK1, UCP1, MRPS15, TLCD2, LIN7C, FAM86B1, THSD4, DTNA, FAM86C1P, RD3, ZNF484, RARRES1, TNFAIP1, RAD1, WIPI1, TMEM236, GNA12, TMEM45A, CPT2, ACTR8, GCH1, DBF4, CATSPERT, TMBIM6,
COMMD10, TTC19, MRPS10, BANK1, NKAP, UGP2, NSUN7, PSMA4, CMC2, RAB7B, TSPAN33, MDFIC, VIM, CRISP1, HAUS8, PM20D1, FBXO8, FHL1, ZNF664, COPS9, NR0B2, NQO1, COL17A1, CERCAM, PRKAA1,
CCDC68, IGSF11, LOC442113, TMEM126B, BCL2L12, CLCNKB, TIPARP, TNFAIP8, FAHD1, MAPK6, RUFY3, CD1A, OR4M1, AIDA, SERF2, RNF43, DNAJA2, KLHL4, LOC494141, PCGF6, SAR1B, THAP9, FAIM, ELP6, SNRNP27,
PTH, ZNF876P, ATP5PD, C16orf89, EPCIP-AS1, RHOA, SREK1IP1, DEPDC4, SPATA17, C18orf32, LOC493754, PCDH7, SEC22C, ANO3, FAM204A, KNL1, DNAJC15, DENND5A, ATF6, ECI2, FANCB, SMIM14, SETD9, FUNDC1, RBM41,
TXNDC17, NCBP1, SPAG9, DCBLD2, LINC01590, SLC25A51P1, C5orf47, UBE2Q2, IAH1, PPIAL4A, OSBPL11, JHY, CUL9, MSANTD4, SIPA1, SKA2, OIP5-AS1, L3MBTL4, CDH19, RRBP1, PGF, MIF4GD, GGT8P, GNGT2, DYNLT5,
TTN, COL2A1, CDK6, COX15, CHRDL2, CERS3, MIPEP, PTPN9, ARPP19, LRRN1, NAPSB, MRPL33, CYB5B, LOC79160, POP4, UBR5, IL1R1, ATP1A1-AS1, GPNMB, HGSNAT, OBSL1, TTC38, GALNT7, CACYBP, MPPE1,
RAB27A, CFHR4, SLC30A1, HOOK3, METTL25B, CA4, SEPTIN10, SLPI, TM4SF18, CCDC178, PRXL2C, CFAP251, BET1, FETUB, RASSF8, ARHGAP24, MS4A6A, TRPC5OS, DIPK2A, CFAP52, PDLIM2, AGPAT2, HTATSF1, UBE2D2, SERTAD3,
FAM86B3P, CEP20, ACTR2, RIN2, IRF6, GOLGA7, RAVER2, PARN, CDC16, TGM6, GPR137B, SEC11A, CLVS2, MIB1, APPBP2, BRAP, MFN2, NIPA2, MAP3K7, OAZ3, PLCG2, CLEC4A, FYCO1, PDCD4, TSPAN31,
GPX7, FBXW4P1, NR1H4, SMURF2, SELENOI, DNALI1, ASRGL1, RAB29, RBM17, ZNG1E, TFDP1, ACTG2, TBC1D5, PROS1, ALDH16A1, CDKN1B, MIEF1, ODF2L, CTSH, PHOX2B, SCN7A, PLEKHG7, HSD17B4, NR3C2, RIMKLA,
MXRA7, TENT5C, MRPS14, IQCF2, TASOR2, NLGN4X, PABPC4L, CTNNB1, ZNF22-AS1, IGHG4, SPANXD, RNF166, LRRIQ3, LRRC58, TGFBI, NOX4
